Relations of Homo sapiens PMM1 in curated interaction databases, through Pathway Commons

PMM1 interacts with ABCA9 (BioGRID) [PMID 33961781]; CACNA1A (IntAct/BioGRID) [PMID 21078624]; DSG4 (IntAct/BioGRID) [PMID 26186194, 28514442, 33961781]; DUSP14 (IntAct/BioGRID) [PMID 26186194, 28514442, 33961781]; E2F3 (IntAct) [PMID 22157815]; GNB2 (BioGRID) [PMID 26186194]; HEPHL1 (IntAct/BioGRID) [PMID 26186194, 28514442, 33961781]; LRRC15 (BioGRID) [PMID 26186194]; MFHAS1 (IntAct/BioGRID) [PMID 29513927]; PMM2 (IntAct/BioGRID) [PMID 26186194, 28514442, 33961781]; POTEE (IntAct/BioGRID) [PMID 26186194, 28514442, 33961781]; QRICH1 (IntAct/BioGRID) [PMID 26186194, 28514442, 33961781]; RAB6A (IntAct/BioGRID/HPRD) [PMID 16189514, 25416956, 32296183]; RAB6B (IntAct/BioGRID) [PMID 32296183]; RCHY1 (BioGRID) [PMID 21988832]; TRIM67 (BioGRID) [PMID 36215168]; VPS16 (BioGRID) [PMID 33961781]; VPS18 (BioGRID) [PMID 33961781]; VPS33A (BioGRID) [PMID 33961781]; VSIG8 (IntAct/BioGRID) [PMID 26186194, 28514442, 33961781]; ZSCAN26 (IntAct/BioGRID) [PMID 26496610].